Post-Concussion Syndrome
Homo sapiens, Harmonizome dataset DisGeNET Gene-Disease Associations

Link: https://www.disgenet.org/browser/0/1/0/C0546983
Set type: disease
Association: gene-disease associations curated from genetic association studies
Measurement: genetic association by data aggregation from genome-wide association and other genetic association studies

Genes (11):
ADCY10, APOE, CCL2, CSF2, ENO2, HTR1A, IL1B, IMPACT, LAMC2, S100B, SNCA
